# Basophil, Brain

Organism: Mus musculus
Source: CellMarker 2.0
Tissue: Brain
Condition: normal

Marker genes (2):
- Cpa3 (carboxypeptidase A3, mast cell): experiment (PMID 34949812)
- Ms4a2 (membrane-spanning 4-domains, subfamily A, member 2): experiment (PMID 34949812)

Cell Ontology: CL:0000767
Papers: Benchmarking atlas-level data integration in single-cell genomics. Nature methods 2021 (PMID 34949812)
